Aneurysm of descending thoracic aorta
Homo sapiens, DisGeNET, all sources

UMLS: C1388233
Class: Anatomical Abnormality

Score 0.1 to 0.3 (15):
ACTA2, ELN, FBN1, FOXE3, LOX, SMAD3, MAT2A, MYH11, MYLK, PRKG1, TGFB2, TGFB3, TGFBR1, TGFBR2, MFAP5
